Organism: Schizosaccharomyces pombe
Source: Gene Ontology annotations
Aspect: cellular component
Evidence codes: ISO sequence orthology; ISS sequence or structural similarity

Genes annotated directly (3):
- pep3 (ubiquitin-protein ligase E3): part of, ISS
- vps11: part of, ISO
- vps33 (tethering complex ATP-binding subunit VPS33): part of, ISO

GO term: vacuolar HOPS complex
Any HOPS complex that is part of a vacuolar membrane.
Identifier: GO:1902500
Synonyms: vacuolar membrane HOPS complex
Parent terms: is a HOPS complex; part of vacuolar membrane
